Gene list: Abnormal Estrous Cycle MP:0001927
Species: Mus musculus
Database: Enrichr library MGI Mammalian Phenotype Level 4 2024
Set type: genes associated with a phenotype
Resource: http://www.informatics.jax.org/

Genes (40):
- Sirt1 (sirtuin 1)
- Bmi1 (Bmi1 proto-oncogene, polycomb ring finger)
- Foxn1 (forkhead box N1)
- Hoxa5 (homeobox A5)
- Fshr (follicle stimulating hormone receptor)
- Nhlh2 (nescient helix loop helix 2)
- Il2rg (interleukin 2 receptor, gamma chain)
- Agpat1 (1-acylglycerol-3-phosphate O-acyltransferase 1)
- Grem2 (gremlin 2, DAN family BMP antagonist)
- Scd1 (stearoyl-Coenzyme A desaturase 1)
- Olfm1 (olfactomedin 1)
- Acvr2a (activin receptor IIA)
- Ddx20 (DEAD box helicase 20)
- Mitf (melanogenesis associated transcription factor)
- Cyp7b1 (cytochrome P450, family 7, subfamily b, polypeptide 1)
- Nr2c2 (nuclear receptor subfamily 2, group C, member 2)
- Prl (prolactin)
- Abhd2 (abhydrolase domain containing 2)
- Fancl (Fanconi anemia, complementation group L)
- Pcsk6 (proprotein convertase subtilisin/kexin type 6)
- Tnfaip3 (tumor necrosis factor, alpha-induced protein 3)
- Foxo3 (forkhead box O3)
- Mkrn3 (makorin, ring finger protein, 3)
- Tacr3 (tachykinin receptor 3)
- Lepr (leptin receptor)
- Tac2 (tachykinin 2)
- Chd7 (chromodomain helicase DNA binding protein 7)
- Drd2 (dopamine receptor D2)
- Per1 (period circadian clock 1)
- Insl5 (insulin-like 5)
- Rora (RAR-related orphan receptor alpha)
- Fshb (follicle stimulating hormone beta)
- Wdr11 (WD repeat domain 11)
- Gnrhr (gonadotropin releasing hormone receptor)
- Hmga2 (high mobility group AT-hook 2)
- Vdr (vitamin D (1,25-dihydroxyvitamin D3) receptor)
- Taf4b (TATA-box binding protein associated factor 4b)
- Gabbr1 (gamma-aminobutyric acid type B receptor subunit 1)
- Ntf3 (neurotrophin 3)
- Esr2 (estrogen receptor 2 (beta))
